Disease: Kallmann syndrome
Species: Homo sapiens
Database: GenCC gene-disease validity submissions
Identifier: MONDO:0018800

Genes (26):
- PROK2 (prokineticin 2): supportive (autosomal dominant, Orphanet) PMID:18682503
- DUSP6 (dual specificity phosphatase 6): supportive (autosomal dominant, Orphanet) PMID:23643382
- FGF8 (fibroblast growth factor 8): supportive (autosomal dominant, Orphanet) PMID:18596921 PMID:20463092
- DCC (DCC netrin 1 receptor): supportive (autosomal dominant, Orphanet) PMID:29202173
- SOX11 (SRY-box transcription factor 11): supportive (autosomal dominant, Orphanet) PMID:39290158
- SOX10 (SRY-box transcription factor 10): supportive (autosomal dominant, Orphanet) PMID:23643381
- CCDC141 (coiled-coil domain containing 141): supportive (autosomal dominant, Orphanet) PMID:28324054
- IL17RD (interleukin 17 receptor D): supportive (autosomal dominant, Orphanet) PMID:23643382
- FLRT3 (fibronectin leucine rich transmembrane protein 3): supportive (autosomal dominant, Orphanet) PMID:23643382
- FEZF1 (FEZ family zinc finger 1): supportive (autosomal dominant, Orphanet) PMID:25192046
- SPRY4 (sprouty RTK signaling antagonist 4): supportive (autosomal dominant, Orphanet) PMID:23643382
- WDR11 (WD repeat domain 11): supportive (autosomal dominant, Orphanet) PMID:20887964
- HS6ST1 (heparan sulfate 6-O-sulfotransferase 1): supportive (autosomal dominant, Orphanet) PMID:21700882 PMID:23997646
- FGF17 (fibroblast growth factor 17): supportive (autosomal dominant, Orphanet) PMID:23643382
- SEMA3A (semaphorin 3A): supportive (autosomal dominant, Orphanet) PMID:22416012
- FGFR1 (fibroblast growth factor receptor 1): supportive (autosomal dominant, Orphanet) PMID:17235395
- PROKR2 (prokineticin receptor 2): supportive (autosomal dominant, Orphanet) PMID:18682503
- AXL (AXL receptor tyrosine kinase): limited (autosomal dominant, PanelApp Australia) PMID:18787040 PMID:24476074
- NDNF (neuron derived neurotrophic factor): supportive (autosomal dominant, Orphanet) PMID:31883645
- TACR3 (tachykinin receptor 3): supportive (autosomal dominant, Orphanet) PMID:19079066 PMID:23643382
- TCF12 (transcription factor 12): strong (autosomal recessive, Franklin by Genoox) PMID:32620954; strong (autosomal dominant, Franklin by Genoox) PMID:32620954
- SEMA3E (semaphorin 3E): limited (autosomal dominant, Ambry Genetics)
- ANOS1 (anosmin 1): supportive (autosomal dominant, Orphanet) PMID:21168128
- CHD7 (chromodomain helicase DNA binding protein 7): supportive (autosomal dominant, Orphanet) PMID:18834967
- HESX1 (HESX homeobox 1): supportive (autosomal dominant, Orphanet) PMID:23465708
- EMX2 (empty spiracles homeobox 2): supportive (autosomal dominant, Orphanet) PMID:41765865
